# diclofenamide

Organism: Homo sapiens
Source: Probes & Drugs

Targets (21):
- 1272966: biochemical pActivity 6.2
- CA: biochemical pActivity 6.37; cellular pActivity 6.37
- CA1 (carbonic anhydrase 1): inhibitor; biochemical pActivity 6.52; drug target
- CA12 (carbonic anhydrase 12): inhibitor; biochemical pActivity 7.3
- CA13 (carbonic anhydrase 13): biochemical pActivity 7.64
- CA14 (carbonic anhydrase 14): biochemical pActivity 6.46
- CA15: biochemical pActivity 7.02
- CA2 (carbonic anhydrase 2): inhibitor; biochemical pActivity 7.42
- CA3 (carbonic anhydrase 3): inhibitor
- CA4 (carbonic anhydrase 4): inhibitor; biochemical pActivity 4.82
- CA5A (carbonic anhydrase 5A): biochemical pActivity 6.2
- CA5B (carbonic anhydrase 5B): biochemical pActivity 7.68
- CA6 (carbonic anhydrase 6): biochemical pActivity 7.1
- CA7 (carbonic anhydrase 7): inhibitor; biochemical pActivity 7.58
- CA9 (carbonic anhydrase 9): biochemical pActivity 7.3
- CAN2: biochemical pActivity 5.92
- CYNT: biochemical pActivity 6.43
- LMNA (lamin A/C): biochemical pActivity 6.45
- MTCA1: biochemical pActivity 6.06
- MTCA2: biochemical pActivity 5.7
- NCE103: biochemical pActivity 6.99
